# spermatogenic failure 41

Organism: Xenopus tropicalis
Source: Alliance of Genome Resources disease annotations
Evidence codes: IEA electronic annotation

A spermatogenic failure characterized by oligozoospermia and multiple morphologic abnormalities of the flagella that has material basis in homozygous or compound heterozygous mutation in the CFAP70 gene on chromosome 10q22.2.

Associated genes (1):
- cfap70 (cilia and flagella associated protein 70): implicated via orthology, IEA based on CFAP70 (Hsa)

Identifier: DOID:0111912
Synonyms: SPGF41
Parent terms: is a autosomal recessive disease; is a spermatogenic failure
